PMC9301135-DataSheet1.xlsx-up Matrisome Genes TF pert-Unnamed 6
Homo sapiens, Enrichr library Rummagene signatures

Study: PMC9301135
Set type: gene sets mined from supplementary tables of open-access papers
Resource: https://rummagene.com/

Labelled up (23):
BMP5 CCL26 CHRDL1 COL4A5 CST6 HHIP HMCN1 IL1A INHBA LAMC2 LOXL1 LUM MATN2 MMP1 MMP12 MMP3 PAPPA PRSS1 PRSS2 PRSS3 PRSS3P2 SLIT2 TIMP4
